# mitochondrial DNA depletion syndrome 16

Organism: Drosophila melanogaster
Source: Alliance of Genome Resources disease annotations
Evidence codes: IEA electronic annotation

A mitochondrial DNA depletion syndrome characterized by infantile onset of fulminant hepatic liver failure that has material basis in homozygous mutation in the POLG2 gene on chromosome 17q23.3.

Associated genes (1):
- PolG2 (DNA polymerase gamma subunit 2): implicated via orthology, IEA based on POLG2 (Hsa)

Identifier: DOID:0070446
Synonyms: mitochondrial DNA depletion syndrome 16 (hepatic type); MTDPS16
Parent terms: is a autosomal recessive disease; is a mitochondrial DNA depletion syndrome
